Disease: immunodeficiency-centromeric instability-facial anomalies syndrome 3
Species: Xenopus tropicalis
Database: Alliance of Genome Resources disease annotations
Description: An immunodeficiency-centromeric instability-facial anomalies syndrome characterized by autosomal recessive inheritance, recurrent infections in childhood and variable dysmorphic facial features that has material basis in homozygous mutation in the CDCA7 gene on chromosome 2q31.
Identifier: DOID:0090010
Synonyms: CDCA7-related condition; ICF3; ICF syndrome 3
Parent terms: is a immunodeficiency-centromeric instability-facial anomalies syndrome
Evidence codes: IEA electronic annotation

Associated genes (1):
- cdca7 (cell division cycle associated 7): implicated via orthology, IEA based on CDCA7 (Hsa)
